GO term: RISC complex assembly
Species: Gallus gallus
Database: Gene Ontology annotations
Description: The process in which a single-stranded small RNA is incorporated within the RNA-initiated silencing complex (RISC). The assembly includes the maturation of the small RNA, the stabilization of the complex by accessory proteins of the RISC complex, duplex separation and the release of the second strand, forming a base-pairing complement complex that mediates gene silencing by small RNA.
Identifier: GO:0070922
Parent terms: is a protein-RNA complex assembly; part of regulatory ncRNA-mediated gene silencing
Aspect: biological process
Evidence codes: IEA electronic annotation; ISS sequence or structural similarity

Genes annotated directly (2):
- CLP1 (cleavage and polyadenylation factor I subunit 1): involved in, ISS; IEA
- TSN (translin): involved in, IEA; ISS

Genes annotated directly: involved in, IEA (7):
TSNAX, AGO2, AGO3, TARBP2, AGO4, DICER1, AGO1
